Organism: Schizosaccharomyces pombe
Source: Gene Ontology annotations
Aspect: cellular component
Evidence codes: IDA direct assay

Genes annotated directly (1):
- grc3 (polynucleotide kinase Grc3): is active in, IDA PMID:21385875

GO term: perinucleolar compartment
The perinucleolar compartment (PNC) is a subnuclear structure associated with, but structurally distinct from, the nucleolus. The PNC contains large amounts of the heterogeneous nuclear ribonucleoprotein complex (hnRNP) called hnRNP 1 (PTB). Many RNA binding proteins as well as RNA polymerase III transcripts are highly enriched in this compartment. PTB and pol III transcripts are required for the integrity of the PNC.
Identifier: GO:0097356
Synonyms: perinucleolar region
Parent terms: is a cellular anatomical structure; part of nuclear lumen
